# rescue of stalled ribosome

Organism: Homo sapiens
Source: miEAA, miRPathDB GO Biological process mature

microRNAs (1):
- hsa-miR-744-5p
